Activated dendritic cell, Spleen
Homo sapiens, CellMarker 2.0

Papers: scRNA-seq assessment of the human lung, spleen, and esophagus tissue stability after cold preservation. Genome biology 2020 (PMID 31892341)
Tissue: Spleen
Condition: normal

Marker genes (1):
- CCR7 (C-C motif chemokine receptor 7): experiment (PMID 31892341)
